Gene set: SST+ ISX+ Layer 5-6 GABAergic Neuron CL0000617
Species: Homo sapiens
Database: Enrichr library Azimuth Cell Types 2021
Set type: marker genes of a cell type
Resource: https://azimuth.hubmapconsortium.org/

Genes (10):
SOX6, CNTNAP4, NR2F2-AS1, PREX2, GRM7, CSGALNACT1, DKK2, SST, TRPM3, ISX
